# Lrrc57

Organism: Mus musculus
Source: miEAA, miRTarBase mature

microRNAs (2):
mmu-miR-30e-5p, mmu-miR-324-3p
